# fish eye disease

Organism: Homo sapiens
Source: GenCC gene-disease validity submissions

Genes (1):
- LCAT (lecithin-cholesterol acyltransferase): strong (autosomal recessive, Labcorp Genetics (formerly Invitae)) PMID:8432868 PMID:8755645; supportive (autosomal recessive, Orphanet) PMID:9162740; definitive (autosomal recessive, G2P); strong (autosomal recessive, PanelApp Australia) PMID:6624548 PMID:30720493

Identifier: MONDO:0007620
